septooptic dysplasia
Homo sapiens, Rat Genome Database disease ontology annotations

A syndrome characterized by the classical triad of optic nerve hypoplasia, pituitary gland hypoplasia and midline brain defects that has material basis in heterozygous, homozygous, or compound heterozygous mutation in the homeobox gene HESX1 on chromosome 3p14.

Identifier: DOID:0060857
Synonyms: De Morsier syndrome; septo-optic dysplasia; septooptic dysplasias; septo-optic dysplasia sequence; septo optic dysplasia with growth hormone deficiency; SOD
Parent terms: is a autosomal genetic disease; is a syndrome; is a Nervous System Malformations
Child terms with annotated genes: Marshall-Smith syndrome (1); bilateral optic nerve hypoplasia (1); Combined Pituitary Hormone Deficiency 5 (1)
Evidence codes: IAGP association of genotype and phenotype; ISO sequence orthology; ISS sequence or structural similarity

Genes annotated directly (9):
- ARID1A (AT-rich interaction domain 1A): IAGP from ClinVar PMID:25741868
- CDON (cell adhesion associated, oncogene regulated): ISO PMID:27935818
- SHH (sonic hedgehog signaling molecule): IAGP from ClinVar PMID:25741868
- CTCF (CCCTC-binding factor): IAGP from ClinVar
- DNM1L (dynamin 1L): IAGP from ClinVar PMID:20696759
- HESX1 (HESX homeobox 1): IAGP from ClinVar; IAGP from OMIM; IAGP from ClinVar PMID:11136712; 6 more
- NIPBL (NIPBL cohesin loading factor): IAGP from ClinVar PMID:25741868
- CTNND2 (catenin delta 2): IAGP from ClinVar PMID:25741868
- RALGAPB (Ral GTPase activating protein non-catalytic subunit beta): IAGP from ClinVar PMID:25741868

Further genes annotated to more specific terms (2):
- NFIX (nuclear factor I X)
- PAX6 (paired box 6)
